Gene set: overactivity
Species: Homo sapiens
Database: Harmonizome dataset GeneRIF Biological Term Annotations
Set type: biological term
Association: gene-biological term associations from literature-supported statements describing functions of genes
Measurement: association by literature curation

Genes (12):
- ACE (angiotensin I converting enzyme)
- TRPV1 (transient receptor potential cation channel subfamily V member 1)
- KCNJ11 (potassium inwardly rectifying channel subfamily J member 11)
- SUFU (SUFU negative regulator of hedgehog signaling)
- GJA1 (gap junction protein alpha 1)
- CNR1 (cannabinoid receptor 1)
- LEP (leptin)
- SELP (selectin P)
- NCAN (neurocan)
- NGF (nerve growth factor)
- MTHFR (methylenetetrahydrofolate reductase)
- BRAF (B-Raf proto-oncogene, serine/threonine kinase)
